Organism: Homo sapiens
Source: ChEA3, ENCODE ChIP-seq library
Content: genes bound by the factor in one ENCODE ChIP-seq experiment

Putative targets (1843):
SEC11A, TBC1D5, FTCDNL1, TTC27, SLC30A5, DDX54, BUD23, PITPNB, INGX, CIRBP, ADCK5, NLN, UFSP1, PROSER1, ETS2, ITPR1, TSPAN17, EIF3D, ZNF23, PAFAH1B3, MRPL1, NSUN5, RPL32P3, FITM2, RBM43,
DEUP1, CAPZA2, AGMAT, FKBP5, RPL37, CRBN, SLC7A5P2, UBE3D, TAF2, APEX2, PPM1H, IST1, HLF, CCDC124, ZSCAN25, RPL17, COPS7A, PIF1, RPS6KA5, HYOU1, NUDT16, LYAR, ZC3H10, ENOSF1, OPA1,
UBE2Q2, PMM1, REPIN1, MECR, ATXN3, UBA52, UGGT2, ZBTB5, METTL5, AGFG1, CHCHD10, FASTKD4, TXNL4A, UBAC2-AS1, MAGI1, SIRAL1, FAM193B, RPL39, UXT, POLE, TRABD, ZMAT1, SLC25A45, PDCD11, ZRANB3,
HNRNPH3, SNRPA, SF3A3, CISH, TOMM70, CASP2, MDN1, MRPS33, BTBD2, IDE, POM121, NOL8, TRIM28, PHF21A, LMNA, FBXW2, MRPL24, IARS1, EZR, ANAPC7, IFT38, SREBF1, OSTC, TSNAX-DISC1, ARRDC2,
FAM162A, TUBB2A, DBI, SGMS2, PTPRG, RABGGTA, POLD2, RBPJ, PVT1, DR1, NKIRAS1, MRPL23, RRP12, SUV39H2, SCAMP1, CDC42BPG, SAYSD1, PLOD1, MCMBP, SUCLA2, PARD3, EIF4ENIF1, GEMIN7, DHX40, SLC35B2,
TIAL1, RACK1, DNAJC5, TIGD4, RAI1, OLA1, FBXW8, ZCCHC7, UQCRH, DCLRE1B, METAP1D, INO80C, AMER1, CPSF4, NOL6, RIDA, DYNLT4, DTNB, LINC01816, LRRFIP2, CERS6, PRKAB2, GNPAT, SOCS5, POFUT1,
PARL, TARBP1, RNMT, PEX10, HSPE1, THOP1, MIER2, RNU11, WWC2, DERA, TPM2, GSTZ1, NME7, SLC12A9, CPSF1, HLCS, VWA2, PMAIP1, ZNF33B, FAM47E, NOP14, BATF3, CLYBL, NTRK3, IRAK1,
PLEKHG3, MTSS2, ULBP3, NDUFB11, UBE2J1, MINDY4, MIR4754, TRMT6, SREK1, MIR4519, ALG8, CHCHD4, GGA1, LHX2, RAI14, SLC25A10, DCAF17, WRNIP1, TTF2, MIR4453, FN3K, MZT1, DHX34, GET4, CMTM7,
STOM, RPL23AP53, BRD9, PTBP3, CCDC47, RABL2A, INKA1, WTAP, ABCA17P, DNM1, ENTPD6, AFG3L2, RAD51D, ARB2A, BSDC1, TAB1, ACTR8, CTU1, AXIN1, KBTBD8, INTS1, SLC25A32, ADCK1, DHRS4, NDUFA6,
MIF4GD, MED17, MIX23, PPP3R1, LINC00526, RPS3, DUSP2, RPUSD4, PRKY, SPTY2D1, ZC3H15, ARFIP1, UBE2I, EXOSC2, SLC5A3, PPARGC1B, PSMB2, MIR4469, ARL2, MED26, UBAP2, MET, CABIN1, PCSK7, HTATSF1,
ATAD1, NCOA5, UBE2G2, ZFR, TBCK, SLC35F5, KDM3A, SCD, DHODH, COG8, MIR3180-4, MARCKSL1, CHD1L, GLB1L2, RPL36A, TIGD1, VPS28, ZNF596, PAK1IP1, HACD2, PHF13, SRRM1, PNMT, PDCD2, IER5L,
UBE2D4, RPL22L1, CCDC61, RBFOX2, PDS5A, DYRK3, ABCA3, CCDC126, ADGRA3, RPL3, SDAD1, JMJD6, HPS1, AKAP7, UBE2S, UBE3A, EIF4G3, ESR2, CNDP2, MAPKAPK5, GCFC2, MMP17, TK1, LDOC1, PMM2,
GMPS, HSP90AB1, RPS10, BTF3, MRPS17, GPAT4, SHLD2, MACROD1, DRG2, TNFRSF10A, IFT140, RPL23AP7, LINC00473, CD44, DDX51, MIR4449, CABP1, PKD1, POLR3F, NTMT1, NOC4L, VAPB, ZNF70, EME2, UBFD1,
USP45, NDUFV2, RNF6, EP400P1, SPOPL, MAPKAPK3, MIR4683, TMEM60, GSEC, DUS2, PDXK, RABGGTB, FASN, RPL35A, RUBCN, POMT2, MCIDAS, RFX5, GEMIN8P4, CAMSAP2, GTPBP4, PISD, PRDM10, DYM, SRD5A3,
IGHMBP2, PLK3, ASPNAT, TNFRSF10D, PARK7, DHDDS, NFE2L1, BCAS4, SOCS4, PJVK, NDUFB10, GAR1, STARD9, MTIF2, XPOT, CHTF8, CALM3, SKIL, RPL26, AP3D1, GEMIN8, SMAGP, SMAD3, BRCA2, RAPGEF3,
E2F2, CES2, ZNF76, SNHG1, SURF1, ACTL8, RAD50, CFAP184, CDC123, POLR1G, CDON, CDC73, SLC22A3, CAMLG, MLKL, DHX37, MAK16, MYCL, ZC2HC1C, ZNF644, RYK, PMS2P1, MIMS1, COA7, RNF19B,
FNDC3B, TTC33, MZT2B, FARSA, ST3GAL4, CMTR2, PINK1, NOP16, MRPL12, HIBADH, DDI2, PDGFA, MIPEP, ST6GALNAC6, AFG2A, DDX20, AGPS, PGM2, CBX2, VPS37C, ERLIN2, REXO2, AKT2, ATP1B3, KLHDC3,
PGAP2, SLC25A6, DNAAF5, PAPOLA, URGCP, CALR, HMGA1, SLC25A20, TMEM44, WDFY2, SLC25A39, B3GNT4, ARL2-SNX15, TADA2A, GABPB2, EEPD1, PFDN2, SNX17, SPART-AS1, KPNA3, ZNF581, HPS5, UBAC1, ALDH1B1, STX18,
HNRNPA2B1, TBCE, NFAT5, ZMIZ1, TRMT10C, MIR4453HG, THOC2, CYB561, ATP5MF-PTCD1, TJP1, DTL, HNRNPR, SRP68, IMPDH2, SLC27A2, ATXN2, NUP88, DECR2, ACTR3, SLC16A1, RFX3, PLAGL2, RPAP2, FUS, SFMBT1,
HERPUD1, PSD3, WASL, YJU2, NOC3L, ERCC1, ATP6V0A2, HIVEP2, SLC19A2, CNNM4, VMA21, TAF5L, SLC20A1, CHTOP, DHRS12, HLTF, B4GALT3, HDAC2, PGS1, GAPDH, DPY19L4, GM2A, ZNF746, IL32, TMEM14C,
GTF3C6, SNRPD2, GTF3A, PDSS1, EPB41, PSMA7, CNKSR2, ZNF490, CD55, TRPC4AP, ZBTB35, NAPEPLD, EIF6, GTF3C3, ZNF384, KBTBD3, RRP1, MIEF1, ZNF500, MRPL45, CEP83, MYCBP2, ADAMTS17, SNHG9, KHK,
DNAJC11, ARPC1B, SCLY, TBC1D16, TXN, MIR212, PLK1, PPIH, RHBDD1, SF3B3, LRPPRC, SEC24B, RPL30, NME1, MPDU1, TOR1B, CCT6A, DDX12P, THNSL1, SP4, SURF6, CIAO2B, KCTD20, QSER1, AEBP2,
REL-DT, NUFIP1, PXK, MIR3180-5, DMAC2L, ZFP91, PDCD6, POLR2J4, TOMM34, GUSB, ALG13, ZNF354A, OAF, PSMG3-AS1, TBC1D2, WWP2, CTNNB1, ZNF114, RMRP, LRRC41, CAGE1, AHNAK2, LINC00235, ANKRD20A5P, SNORD60,
TRUB2, SAP30, CDC16, PLLP, GNPDA1, EIF2B3, GYG1, RLIM, NUP98, ZNF565, COX16, ZBTB33, REL, PIEZO1, GSTCD, AP3M2, ZNF395, TPRN, PTPN18, MIR3178, NOP56, PSMB6, HMGN1, EIF4H, MMAB,
CNIH1, RPLP0, TADA2B, DCAKD, ZSCAN2, BMP8B, ADORA2B, BCL7A, R3HDM1, FAM81A, KLHL8, PLD6, CASTOR1, TMEM201, ABCC4, SFXN2, SLC44A1, CENPU, ASF1B, ZNF771, SLC33A2, CTU2, ATAD2, TBCEL, CCAR2,
PRORP, PLEKHA3, PRPSAP1, UGDH, NTSR2, U2AF1, ARL8B, MRPL32, RPL23AP82, PNO1, MAPKBP1, PARP9, SNHG20, BCKDHA, EIF2A, SUSD6, MCUR1, IQGAP2, SERTAD2, RAD1, POLE4, GABRB3, UTP20, TBC1D9B, PXMP2,
LMBRD2, TUBGCP3, FCHSD2, SEC14L1, ENTR1, SYCE2, RBAK, SIGMAR1, BEND6, ASCC3, DEPDC1B, TRIP6, SLX9, RPAIN, GNL3L, RFESD, MTG2, WDR18, TBX2, MRPL44, CISD3, RABL2B, NHP2, ENO1-AS1, SEC61A1,
BOK-AS1, NOP2, ZNF628, RRP15, RSPH3, SCML2, NIT1, ZNF417, S100A13, NHLRC1, MYL12B, YWHAH, XBP1, MAPK1, NME6, CNPY3, RFWD3, COL4A5, FBXO5, PGP, PEMT, MRPL15, SUMF2, SLC37A4, ATRIP,
S100PBP, RNF166, TLE6, LDLRAD3, HIRIP3, CGREF1, DTWD1, TACO1, CXCL5, RPS4Y1, PMS2, PNPO, GIGYF2, SNX8, SS18L1, ELP2, OSBPL3, S1PR2, REXO4, MRPL28, NSMCE1, SMARCA4, EIPR1, NUDT6, NLE1,
WDR82, CCT3, THUMPD1, AEN, HPSE, KIF9, MREG, TMEM68, SFPQ, SENP6, PAPSS1, GABPB1-IT1, KCNN4, ZNF582, RPL10A, ZER1, RBM17, ASS1, ABT1, GNB1, NOP10, UBAP2L, TRAF4, MITF, RPS7,
TAF12, ZNF800, PPP1CC, FAM234A, EXOSC7, GLUD1, BORA, SNHG15, G3BP2, THADA, NUMBL, IPO4, PUM3, LMNB2, EMC1, OGG1, FBXO25, TRIM33, HOXD8, EIF3M, TERT, STEAP1, ZDHHC8BP, PMS2P5, RIOK1,
AVEN, PRR14L, SIAH2, IPO13, NFIA, ERCC6L, ARHGEF17, BORCS5, PRKRA, NDUFA7, SLC29A3, ZNF296, KLHDC4, YTHDC2, NUP50, POLR1E, UAP1, NT5DC3, MIR718, STEAP3, MCRIP2, FPGS, VEZT, RMDN3, EPM2A,
SF3A2, GPN3, UBE3C, SRSF11, KIF21A, SCFD2, THBD, PXT1, BRIX1, HSPA9, RPS20, PILRB, ACCS, THRAP3, DCAF4, UBA6, CNOT12, WARS2, MAP4, MRPL45P2, EEA1, AP2A2, NCAPD3, RMND5B, UBTD2,
NOL10, PTPN13, PGD, PCBP1, TMED7, YIF1A, MRPS26, HEATR1, FGGY, RRP9, MARS2, VPS18, QPCTL, MRPS27, TUFM, CRLF3, PSPH, RBM14, HGSNAT, EIF3G, DNAJC9, RNF2, DPY19L3, ARHGEF28, IGSF9,
B3GLCT, GCSH, ZNF10, BAIAP2L1, SLC39A11, SRSF6, RNF115, ING5, ILK, MARCHF6, RBM14-RBM4, PWP2, NCK1, BUB1B, TUT7, LSM11, NUP42, TMEM50B, NDUFAF4, POLM, BTBD6, RILPL1, B3GNT3, STX18-AS1, AFMID,
TPD52L2, RPL22, CCDC122, EIF3A, CCT6A3P, MIR320A, NKAIN1, BRD7, SRSF2, CBFB, MRPS6, RGS19, EYA3, LRRC58, PIK3R2, STK10, PHF5A, UCKL1, ZC3HAV1L, EBF1, B3GALT6, FARSB, FLYWCH1, PBRM1, TRMT61B,
POLR2H, DNAJC16, EARS2, NDUFS7, ATG12, POLR1A, SURF2, WDR3, ZNF41, RABEPK, SSRP1, POLE3, RAB12, EXOSC3, AP4B1, PCNP, FTO, EIF4E2, BCL7C, UBE2K, KREMEN2, DPH2, STK11, SNORD12C, WDR89,
TM9SF4, POR, EEF1B2, MIR1538, PAICS, WDHD1, RNF145, ITGB1BP1, CADM1, YRDC, ZC3H7B, ZNF81, RNF135, QTGAL, SERP1, RBM28, GAS5, AHI1, HPS6, DGAT2, UTP25, ZNF3, TEAD4, PTP4A2, DNPEP,
DERL3, SRD5A1, RAB24, TMEM65, DEPDC5, N4BP3, SPATA24, UTP14A, SH2B3, CLNS1A, FAM53A, COPS7B, ASB13, TXLNA, SNAPC3, NUP62, RFT1, FAM24B, FAM13A, XXYLT1, AMFR, PITPNA, HAUS8, CALB2, ARL4A,
RPL13, PDE3B, RAN, NIP7, DYRK2, GABRA5, CLUH, STX2, SDHAP3, RPL21P28, SH2D4A, ZNF843, TNFSF9, DDB1, MED4, NEK9, ELOVL1, TKFC, TRAPPC4, RHPN2, TIMMDC1, TNPO2, ANAPC10, PPP1R21, E2F5,
EIF4A2, YPEL1, TMEM222, MRPS14, RPL37A, TMEM185B, CUTC, RMND1, SAR1B, POLA1, LRIG3, DNLZ, BIRC3, STK25, DARS1, PPP2R3C, ISG20, YEATS2, ASPSCR1, BBX, ARF6, SEC61A2, ZNF791, NAXE, RRP1B,
TXLNGY, SLC19A1, SMC3, DTD1, RPIA, BNIP1, BICDL1, LRRC27, SNHG7, PRPF6, PTPRS, NUP205, DAP, TELO2, PARP1, TGFB2, TOMM20, FAM185A, ERLIN1, PHIP, ZNF815P, CLCC1, FAM3C, POP1, MAP4K4,
TCEANC, PRKAA1, ACTL6A, ECSIT, KLHDC2, KRABD4, ZNF121, ZNF587, TBC1D22A, PIMREG, RASAL2, BNIP3, NUDCD2, TBX20, GNL3, ATP13A1, COX20, DISC1, RPGR, PIGL, EDN1, NCOR1, MGST3, RCBTB1, MLLT10,
AASDH, KCTD18, PHF7, GBA1, ZNF282, GDI2, COPZ1, DYNLL1, MRTO4, NPRL3, TMEM41A, AIMP2, SLC3A2, FAM86C1P, GNPNAT1, MEAF6, UBE2D2, ZNF326, EEF2, G3BP1, CYB5D1, WDR31, RPP40, PPAT, CBX8,
MRPS5, ZNF7, FRA10AC1, PAIP2, CHRNA5, PTBP1, CLMP, PARP2, MTCH2, OSGEP, ATP5MK, POC1A, FLVCR1-DT, IPO11, CCNDBP1, NOTCH2NLA, ZNF512B, PIN4, E4F1, HSPE1-MOB4, RPPH1, GPATCH4, TAF1C, POLR3D, CCNE1,
EFHD2, NUDT5, NARS2, SH2D5, TBL2, CARS2, PTCD3, RPLP2, RPS6, MCM2, ZBTB49, ZBTB11, RPL19, TFAM, ARMC3, CHD9, NAA10, ENC1, AP3S1, PEBP1, BTG3, SCNN1G, NAA38, HMBS, TXNDC11,
MELTF, TRMT61A, SEH1L, TOR1A, SEC31A, ADAT2, TMEM132A, ZMPSTE24, ACLY, NEK3, AMPD2, SPDYA, RHEB, MARVELD2, AKIRIN1, COLGALT1, KDM1A, APEX1, NAP1L4, SPRYD4, SECISBP2, GCLM, UBE2E3, ATPAF1, HERC2P2,
NUP210, CDC25A, NDUFA10, XYLB, RPL18A, WDR45B, DEF8, MRPS16, BLZF1, PPDPF, SETD4, HSF2BP, ABITRAM, FBXL13, RPF2, LSM7, RBX1, PHB2, MPHOSPH10, ELP1, KDM5A, PSMC4, TCEA1, PREPL, SLC25A13,
ANKRD17, LIMK2, GFER, TMED10, ZFP36L2, YKT6, SGPL1, NUDT19, ZNF593, GATAD2A, SLC2A8, ITPA, PPP1R13B, DGCR8, OBI1, GLMN, ATF4, ZC3H8, FBF1, BCAT2, DSTYK, QTRT1, UCHL3, MLPH, SCAF11,
CDT1, TOP3B, ATM, INPP5B, ZNF783, TIMM10, INSIG1, PSME3, SMG9, TSN, MIR4674, CENPF, FABP5P3, SPAST, PYCR2, ACBD6, USP4, RRP8, LRRC59, LAP3, PTPN23, PYGL, RANGAP1, MBD1, ARHGAP11A,
ATP1A1, PLCG1, FZD9, DDX55, LRRC47, DTYMK, RPUSD2, ANKRD16, PKM, ZDHHC24, ZP3, ZNF202, STXBP2, RRS1, TMED1, AKR1A1, ST3GAL3, UBE2L6, LINC00339, ENDOG, NSUN2, TASOR2, DPY19L2, CTSF, SCAF4,
ZNF554, SRSF1, MRPL34, ATL2, GALE, MSH6, PIM2, TMEM43, PRELID1, ARL3, ULK3, ANAPC1, DCAF1, NISCH, DPYSL3, FAM168B, TMED7-TICAM2, DDX10, WDR17, HIGD2A, CRYBB2P1, TFDP1, LYRM4, UBE2V2, ATP6V1D,
MCM3AP-AS1, TGFBR2, THOC5, TRNAU1AP, MESP2, SUPV3L1, PNPT1, SUGT1P3, RCC2, NME4, HLX, SNRPA1, DPH5, TAF1B, B3GALNT2, RSL1D1, PHF14, AKAP9, SNX9, HNRNPA1, ADRM1, CCND3, ZNF674, SCAMP3, KARS1,
RFC4, DCP1A, HAUS3, COQ4, PCMTD1, CUL9, HES4, WTIP, MED11, CHAMP1, SRPK1, NME1-NME2, AKAP8, DPAGT1, PTCD1, NDUFAB1, RAB10, METAP1, ATP7A, IMP4, DENND5A, TTC21B, FOXRED2, PHB1, GNL2,
KLHL18, EPRS1, REXO1, RPL21, RALGDS, ZNF664, UTP3, TMEM141, RELL1, SLC1A5, TRIM65, PIGX, FAM120C, MCRIP1, ABHD8, FAM120A, CHP1, KCNH4, WWOX, USP22, TM2D3, PCBD2, RRP7A, ZFYVE27, SPPL2B,
VWA8, POLR2I, PIP4P2, CFAP57, TMEM62, KLHL7, ALKBH2, PAFAH1B2, ELOA, USP12, MIR210HG, H2AX, MYO9A, MIR3175, SRF, MRPL52, ALKBH8, CAMKK1, SLC6A15, QRFP, PSMG3, EHD4, USP10, TNFRSF21, SFI1,
NRF1, CEP126, PAXBP1, TCOF1, DYNC2I2, MALT1, CANX, CCNL1, MRPS2, ANP32E, SRSF9, PAFAH2, CENPP, POLD1, DDX59, TACC3, DNAJB9, XPO6, LDHA, LOH12CR2, METTL1, HPCAL1, PRDM4, NDUFA11, TBC1D25,
DHTKD1, TBCB, NETO2, EDEM1, PIK3R1, HEMK2, MMAA, DZANK1, CTSC, UBP1, RANBP1, SDF4, SNRPD3, NAA15, CNTNAP1, PAM16, MIR3188, NR2C1, NSA2, SNX30, CMC1, NCS1, SLC66A3, POLR1F, HPD,
CCDC88A, EIF2AK1, ZNF408, ABCB8, PMPCA, MIR4767, AQP11, GAL, NFYB, IRX3, MEA1, BLCAP, TESMIN, TBL1XR1, MXD3, PHLDA1, TCF25, LAMC3, RPL31, TSKU, FEM1C, METAP2, USP31, RAB11A, PACRGL,
LRRC71, ABRAXAS2, TRIP13, PTGES3, BLOC1S3, SMARCD1, AUP1, POLR2B, THUMPD2, ABHD13, URB1, TMEM179B, DTX3L, RALY, CFAP97, AIFM2, PGK1, PET117, RPS3A, UBXN8, CHN1, MRPL3, APRT, PPA2, DNAJC19,
ZBTB44, OSTM1, NUDT7, SFXN4, NELFB, ALG5, GEMIN4, SNORA24, PRELID3A, NCBP2, KAT2A, PPP2R3B, PDP2, EXOSC6, MOB3A, SNF8, POGLUT1, KCNK5, SH2B1, BAIAP2L2, TVP23B, AATF, SLC25A5-AS1, LIG4, SMPD2,
RAD17, ZNF696, ATG5, EYA4, MRPL17, AASDHPPT, EEF1A1, MTG1, DEK, CCDC77, CDC42EP3, SASH1, HSF1, METTL23, SNURF, PREP, METTL3, GNB4, EIF1AD, CS, FAM161A, MRPS31, ZNF638, SNORA78, TMEM129,
EIF3K, EBPL, MTF2, WWP1, SCARNA2, GLIDR, PDF, HERPUD2, CLK1, NUTF2, FAHD1, SURF4, THAP5, MRPS34, POLE2, NT5C3A, MYBBP1A, AKAP10, AADAT, FLVCR1, DOC2A, RBM10, HMOX2, RPL36A-HNRNPH2, RBM15B,
CEP192, PDIA4, ARMC10, RAE1, ATP6V0A1, VAV2, SLC25A43, NDRG1, EP400, RPS12, ZNF26, SETD6, PUM1, PDCL3, AP1AR, GMEB2, UBA1, UNC93B1, NOM1, CD24, SRM, PON2, INO80E, ZNF704, RPL41,
FTX, RPL7L1, DUS1L, EFNB3, FNTA, DCXR, FKBP10, ZNF837, RPS8, METTL21A, RBFA, GPR157, JMY, TBL1X, SFT2D2, CALM1, PDIA5, PHTF2, LCOR, ARV1, MRPL39, IPPK, NAA30, RPS13, SLC36A4,
PIM3, DDX50, DDX18, YTHDF1, PI4KB, AHI1-DT, TMEM170A, ATP5MF, LARS1, CLN6, CDK4, GPC1, POLR3E, RTF1, PKD2, ZNF706, MRPL43, PRMT1, PITRM1, JPX, ZNF84, ZSWIM7, TXNDC5, QTRT2, RPS15,
PATZ1, DDX39A, CLTC, USP14, ZBTB40, TMCO6, CNST, PSMD11, COIL, ALG11, NDUFV1, INTS5, TBCD, RCL1, NUCLEOLIN, EIF2S1, NBEAL2, CHCHD6, LZTR1, RASA1, NENF, CLCF1, TSPO, MIR4651, EIF3J,
RPS2, PRICKLE3, OGT, RPL27, ECI1, NOXA1, CD320, BCRP2, RPL35, INO80, TDG, TMEM14B, SNHG11, ZNHIT6, HAS2-AS1, MRPL14, GDAP2, PUSL1, PAQR3, SKP2, POP7, ZBTB24, CEP63, SMIM11, OAZ1,
TMEM147, SLC25A16, SNX5, ANGEL1, PGAM5, GFM2, GPC6, ZNF276, RBM18, ME2, BAP1, VKORC1L1, USP2, SLC43A2, DDX41, NCBP1, ZFP91-CNTF, HAGH, ZDBF2, ELOB, VPS37D, CASC3, MICAL2, GOLGA5, FBXO17,
RPS10-NUDT3, CPEB1, DIP2C, UTP11, TMEM69, LAMC1, NAP1L1, GRWD1, RPS28, MCEE, MOCS3, GTF2H1, USP6NL, WIPF1, PDAP1, TGS1, PABPC4, CSPP1, FAM20B, UTP6, STAT3, SYCP2L, ARHGAP1, RWDD1, PRR5-ARHGAP8,
B3GAT3, MCM8, SCAP, DPP7, OS9, ALG2, MRPL21, CHRAC1, SLC71A1, CTCF, CCNT2, PDGFD, RCE1, SETD7, MIR3613, STK4, BANF1, HEBP2, MRPL20, JMJD4, DRAM1, RHOBTB3, NSMF, XRN2, LTV1,
ADSL, TNIP2, SRSF10, RPL14, NMB, LRRC40, E2F4, SNX14, NOB1, GBE1, CD164, SH3GL1, MFN1, DCTD, ACACA, TUBA1C, COPS6, UBA6-DT, UFM1, FBXL5, RPL38, DPH7, XRCC3, RUVBL1, ALDH3A2,
KHDC1, RANBP2, ARRB2, TRERF1, PTCD2, NPAT, EMG1, RNF207, ANAPC13, UTP18, TSNAX, TPK1, USPL1, SNORD32A, POGK, PER2, EIF3E, TMEM186, CCDC191, APEH, EIF4EBP3, LONP1, SNRK, CFL1P1, TMEM97,
REV1, POLR3C, SLC35D4, NMT1, ABHD5, UTP4, TMEM117, NECAP2, DNMBP, SUGT1, LENG9, ANAPC4, ARHGEF16, NELFA, FZD8, SGTA, RAD23A, EIF1AX

Experiment (factor, cell type, genome): MYC A549 HG19
